Transcription factor: GLI3 (GLI family zinc finger 3)
Species: Homo sapiens
Database: ChEA3 tissue library, circulatory
Content: genes co-expressed with the factor in samples of this tissue

Co-expressed genes (300):
BAZ2A BRD3 KDM2A ABCC1 PROSER1 DCAF12 NOL4L MBD6 LARP1 HOXA3 ZCCHC14 PCBP2 PLAGL2 CBL ATF7 ZDHHC14 PHC1 FBXL7 ZNF618 PHACTR4 SYNGAP1 SRCAP NUP214 SELENON PRRC2B
RERE CASC3 ATN1 ARID1A SOX12 TSPAN12 DCAF12L1 STAT6 F2R CRAMP1 KHSRP HNRNPA0 ZNF608 GOLPH3L SCARA3 BRPF3 VGLL4 IGF2BP1 RPRD2 PRRC2A EP400 MAML1 ANKS1A PRR12 ARHGAP17
PTCH1 PLEKHG2 STX16 WASF2 ZC3H4 PCDH19 SOX7 AC255361.1 PAK2 EIF4A1P4 ACTMAP SAMD12 DENND4B TRIM5 TSPAN14 PBX2 SRRM2 MTSS2 C1QTNF6 MANSC1 RNF44 CTDSP2 WWC3 MLXIP PTPN23
FCHSD2 ATP8A2 HLA-K INTS3 HIP1 POU6F1 LIX1L USP42 FOXF1 DUSP7 CNNM3 CREBBP TNPO2 CNP GATAD2B HOXA7 SH3BP2 HHEX ZBED3 OSBP2 FNBP1 CLCN6 NFIC TET3 HNRNPUL1
RAPGEF1 HOXA5 CLU LATS2 CLEC1A BEND7 HGSNAT ADNP IL31RA SLC23A2 PHF8 ANKHD1-EIF4EBP3 SKI MAPKBP1 LDLRAD3 ASAP1 ARHGEF11 APP CABP4 SETD1B ATXN2L ZNF362 MLLT6 KMT2B HCFC1
HOXD1 HOXB3 GATA2 MRI1 NEK9 TGIF2 MAZ VWF MDK ARHGEF10 CIC AC015688.3 IFI16 DOCK6 RPS6KA2 NRROS AGPAT3 UBAP2L TRIM25 CPPED1 KMT2D YY1 BMPR2 SAP130 KSR2
LINGO2 KLF3 TIAM2 LRRC37A4P CASP2 DMWD PRKD2 DEDD ASRGL1 CNOT6 ADAR CRYBG1 PRKACB ZNF22 HMG20A RP11-384K6.6 CPNE2 ICA1 FAM222B DAG1 FGD5 BICRA TLE1P1 CACHD1 B4GALT5
F2RL2 TCF12 ZNF609 GMPR SALL4 PIGM SLC5A4 GIGYF1 RBM43 EIF4BP7 LBR ARHGAP23 TUBBP1 TMEM150C MYO5C EEF1A1P10 YLPM1 CMIP USP44 MYD88 ETV6 MED12 REPIN1 R3HDM1 RPL12P38
MSL1 EEF1A1P17 HTR1D GIPC2 BRD4 TP53INP1 PRTG ZNF764 ADAMTS7P1 ZMIZ1 SNCA MYEF2 APLP2 GIT1 TLE3 NUDT17 FLI1 SLITRK1 TP53 H6PD GNAQ USP6NL NID1 SKAP2 MAML3
FGD1 DCAF7 ALDH7A1 AC090954.5 MTND4P12 SEC14L1 RBMS2 COL18A1 PEAR1 ZNF532 WASF1 ZCCHC3 DCP1A ARPIN RP11-1378G18.1 SLAIN1 EP300 DHX33 FAM120A HOXA9 CLDN11 NCOA5 PSIP1 POM121 ELK3
SNX19P2 BRD2 RFX7 CTD-2545G14.7 ZC3H11B MTHFSD SCRN1 SCUBE2 DNMT3A TUBGCP3 PNMA1 RP11-64K7.1 RHOJ ATP9A DAPK1 ABCB1 BAHCC1 ELF4 ZNF318 LRCH4 ARHGEF15 REC8 SMARCA4 ECE1 FOXF2
ERAP1 DNAJB5P1 NEMP1 SHISA3 TGFB1 BLOC1S3 LARP4B TMEM123 RAPGEF4 FKBP1C SF1 HLA-W CTD-2033D24.2 SETD1A CCDC88C RNF144A RPSAP53 CCNJ FOXRED2 C1orf115 SAMD14 TNRC18 ARMCX4 ANGEL1 CHRAC1
